regulation of b cell differentiation
Homo sapiens, Harmonizome dataset GO Biological Process Annotations

Any process that modulates the frequency, rate or extent of B cell differentiation. (Gene Ontology, GO_0045577)

Link: http://amigo.geneontology.org/amigo/term/GO:0045577
Set type: biological process
Association: gene-biological process associations from curated gene annotations
Measurement: association by literature curation

Genes (22):
- ATP11C (ATPase phospholipid transporting 11C (ATP11C blood group))
- BAD (BCL2 associated agonist of cell death)
- BTK (Bruton tyrosine kinase)
- CARD11 (caspase recruitment domain family member 11)
- CD27 (CD27 molecule)
- FLT3 (fms related receptor tyrosine kinase 3)
- HMGB3 (high mobility group box 3)
- ID2 (inhibitor of DNA binding 2)
- IKZF3 (IKAROS family zinc finger 3)
- INHA (inhibin subunit alpha)
- INHBA (inhibin subunit beta A)
- NCKAP1L (NCK associated protein 1 like)
- NFAM1 (NFAT activating protein with ITAM motif 1)
- PCID2 (PCI domain containing 2)
- PPP2R3C (protein phosphatase 2 regulatory subunit B''gamma)
- PRDM1 (PR/SET domain 1)
- PTPN6 (protein tyrosine phosphatase non-receptor type 6)
- SFRP1 (secreted frizzled related protein 1)
- STAT5A (signal transducer and activator of transcription 5A)
- STAT5B (signal transducer and activator of transcription 5B)
- SYK (spleen associated tyrosine kinase)
- XBP1 (X-box binding protein 1)
